microRNA set: positive regulation of cellular extravasation (GO:0002693)
Species: Rattus norvegicus
Database: miEAA, GO Annotations indirect mature

microRNAs (3):
- rno-miR-221-5p
- rno-miR-27b-3p
- rno-miR-190a-5p
